LHX8 (LIM homeobox 8)
Homo sapiens, ChEA3 tissue library, other lower GI

Content: genes co-expressed with the factor in samples of this tissue

Co-expressed genes (300):
SOX21, PAICSP4, ZNF804B, TEX47, RP11-424I3.1, OR5P2, PPP1R3A, SOX2, AP000857.2, PAX9, TMPRSS11A, OR5P3, DUTP3, OR5P4P, RPL18AP14, OR5E1P, MTND4LP9, GRHL3, DPPA2P1, HNRNPCP6, ANKRD20A10P, USP9YP28, TXNP5, FBN2, CAPNS2,
IL1RAPL2, YWHAQP9, CTB-56J15.1, IBSP, RPS3AP42, AGKP1, RP11-292B8.2, TEX15, GPR87, LDHAL6DP, VN1R76P, RP11-119H12.4, RANP2, OFD1P4Y, TBX5, TP63, GPR139, CAPNS1P1, OR52E7P, RBM17P3, COL21A1, TATDN2P3, SDAD1P4, PTPRZ1, SLITRK6,
DRD1, RP11-232D9.4, RBM17P2, ST13P16, RP11-656G20.1, AC002127.2, DMRTA2, NDUFB4P2, FAT3, NFU1P2, CFL1P7, DNAJA1P4, PSMA6P1, CTC-830E23.1, HINT2P1, RP11-119H12.3, RP11-556O9.3, RP1-62D2.4, IL1RAPL1, GABRA1, EIF4A1P12, RP11-479F13.1, RP11-169K19.1, RP11-160H12.3, CDY4P,
GOT2P1, SNX2P2, RP6-60B16.1, NWD2, AC098592.7, RP11-777B9.5, OXGR1, BMP15, CTD-2530H12.5, OVCH2, SGO1P1, SERPINE4P, RP11-111A24.2, OR5P1P, RP11-777B9.1, AC005307.3, RARB, KRT4, FAT4, ACTR6P1, RAD51AP2, SEPTIN14P12, RP1-106C24.1, NKX6-1, LUZP2,
ZNF385D, LRRTM3, FOXP2, NEK4P1, CTD-2146O16.1, RP11-87N24.1, RPL17P19, HNRNPA1P72, PDE5A, RP11-576C2.1, RP11-673D15.8, SLC66A2P1, NDUFB11P1, RP11-311B14.1, GFRA1, CENPUP2, TBX18, PSMA6P4, MTND6P32, NEUROD4, RP11-526I8.2, EFL1P1, ZNF285CP, PKP1, ZMAT4,
SH3GL3, AC019070.1, RP11-5N19.3, KIAA0408, RP11-459D20.1, SCEL, FAM47A, MAGEE2, AC133141.1, LSM1P1, ELF5, MEOX2, H1-6, MTCYBP32, CADM2, RP11-209D20.2, ARPP21, SRY, RP11-395M19.1, RP11-484D4.3, RP11-342L8.2, SCN7A, STOX2, RPS15AP3, CNTNAP4,
SEMA3C, ALK, IRS4, RBM17P1, FRMPD4, NPM1P8, R3HDM2P1, SNRPGP1, PCDH18, RP11-261B23.2, RP11-753G20.2, RP11-491H9.3, RBMS3, HIGD1AP17, RP11-1008M1.1, NRXN1, MTCYBP2, ZNF804A, CNTNAP2, RP11-618N24.1, HAPLN1, RP11-415D17.1, RPL23AP33, HS3ST5, HAUS1P3,
FBN1, RP11-211N8.6, RBM22P1, SLC5A7, HADHAP1, KCNT2, GABRB2, KCNH8, EGFEM1P, TMEFF2, CNMD, RP11-762B21.5, RP11-17G11.1, NUDT19P4, RP11-345E19.2, GAPDHP55, AC021876.4, NRK, SLITRK5, RAB9B, RPE65, MTND1P6, SHH, RP5-1173P7.1, NEXMIF,
GRIK3, MTND1P24, PLAG1, DUTP2, HS6ST2, CA10, RNF11P2, SPARCL1, MDGA2, CTD-2339M3.1, CTC-303L1.1, AC009474.1, CISD1P1, PGAM1P9, ASCL1, MAPK10, WDR49, MEIS2, PEG3, DSCAM, RP11-75A9.1, CDK6, RP11-638L3.2, ELAVL2, RP11-797J4.1,
CTD-2266L18.1, RP11-328J14.2, OGN, SORCS3, GPR22, RP11-353J17.3, ACTR3BP4, ARL2BPP5, RP11-381E24.4, WDR82P2, THAP12P4, CDH26, HMGCLL1, NTRK2, CTD-2566J3.2, RPA2P1, RP11-351O1.3, ITGA8, MESTP4, AGTR2, HDAC1P1, RP11-90E9.1, ANOS1, AMELX, PAX1,
SLITRK1, SSBP2, RP11-111A24.1, NMTRQ-TTG12-1, ANXA1, KCNQ5, PPP1R12A, GLYATL1P2, HMGB1P28, RP11-707M1.1, CNTNAP3B, RPL21P109, TRPC6, RP11-211A18.1, OR10A3, BNC2, ADGRL2, UTY, RP11-108M11.3, CYTL1, SOX11, ZEB2, JAKMIP2, KCTD10P1, CTD-3018O17.6,
SLC35F1, SCAND3P1, RP4-777G9.1, GABRB1, PATE3, RP13-395E19.4, GS1-165B14.2, GYPB, EPHA3, ATP5MFP1, RP11-713H12.2, SACS, RP11-365D23.2, RP11-846F4.10, NLGN4Y, PKIA, RALGPS2, BRCA2, AC084290.2, CTNNA3, PDE1C, DYNLT3P1, TAS2R50, RP6-149D17.1, TUBAP4
